Gene list: Familial deafness
Species: Homo sapiens
Database: Enrichr library Rare Diseases AutoRIF Gene Lists
Set type: genes associated with a disease
Resource: https://amp.pharm.mssm.edu/geneshot/

Genes (113):
- ABR (ABR activator of RhoGEF and GTPase)
- ACTG1 (actin gamma 1)
- ASL (argininosuccinate lyase)
- BAD (BCL2 associated agonist of cell death)
- C2 (complement C2)
- C3 (complement C3)
- CAPS (calcyphosine)
- CAPS2 (calcyphosine 2)
- CDH23 (cadherin related 23)
- CHD7 (chromodomain helicase DNA binding protein 7)
- CIB2 (calcium and integrin binding family member 2)
- CLC (Charcot-Leyden crystal galectin)
- CLDN14 (claudin 14)
- CLPP (caseinolytic mitochondrial matrix peptidase proteolytic subunit)
- CLRN1 (clarin 1)
- COCH (cochlin)
- COIL (coilin)
- COL11A2 (collagen type XI alpha 2 chain)
- COL2A1 (collagen type II alpha 1 chain)
- COL4A3 (collagen type IV alpha 3 chain)
- COL4A4 (collagen type IV alpha 4 chain)
- COL4A5 (collagen type IV alpha 5 chain)
- DHH (desert hedgehog signaling molecule)
- DIAPH1 (diaphanous related formin 1)
- DNMT1 (DNA methyltransferase 1)
- EDN3 (endothelin 3)
- EDNRB (endothelin receptor type B)
- ERG (ETS transcription factor ERG)
- EYA1 (EYA transcriptional coactivator and phosphatase 1)
- EYA4 (EYA transcriptional coactivator and phosphatase 4)
- GAL (galanin and GMAP prepropeptide)
- GATA3 (GATA binding protein 3)
- GIPC3 (GIPC PDZ domain containing family member 3)
- GJA1 (gap junction protein alpha 1)
- GJB2 (gap junction protein beta 2)
- GJB3 (gap junction protein beta 3)
- GJB6 (gap junction protein beta 6)
- GNPTAB (N-acetylglucosamine-1-phosphate transferase subunits alpha and beta)
- GPI (glucose-6-phosphate isomerase)
- GSDME (gasdermin E)
- HARS2 (histidyl-tRNA synthetase 2, mitochondrial)
- HSD17B4 (hydroxysteroid 17-beta dehydrogenase 4)
- ILDR1 (immunoglobulin like domain containing receptor 1)
- ITM2B (integral membrane protein 2B)
- KCNE1 (potassium voltage-gated channel subfamily E regulatory subunit 1)
- KCNH2 (potassium voltage-gated channel subfamily H member 2)
- KCNJ10 (potassium inwardly rectifying channel subfamily J member 10)
- KCNQ1 (potassium voltage-gated channel subfamily Q member 1)
- KCNQ2 (potassium voltage-gated channel subfamily Q member 2)
- KCNQ4 (potassium voltage-gated channel subfamily Q member 4)
- KIT (KIT proto-oncogene, receptor tyrosine kinase)
- LARS2 (leucyl-tRNA synthetase 2, mitochondrial)
- LOXHD1 (lipoxygenase homology PLAT domains 1)
- MAL (mal, T cell differentiation protein (MAL blood group))
- MITF (melanocyte inducing transcription factor)
- MPZ (myelin protein zero)
- MYH14 (myosin heavy chain 14)
- MYH9 (myosin heavy chain 9)
- MYO15A (myosin XVA)
- MYO6 (myosin VI)
- MYO7A (myosin VIIA)
- NDP (norrin cystine knot growth factor NDP)
- NF2 (NF2, moesin-ezrin-radixin like (MERLIN) tumor suppressor)
- NLRP3 (NLR family pyrin domain containing 3)
- OPA1 (OPA1 mitochondrial dynamin like GTPase)
- OTOF (otoferlin)
- PAX3 (paired box 3)
- PCDH15 (protocadherin related 15)
- PDZD7 (PDZ domain containing 7)
- PIP (prolactin induced protein)
- PJVK (pejvakin)
- PMP22 (peripheral myelin protein 22)
- POLE (DNA polymerase epsilon, catalytic subunit)
- POU3F4 (POU class 3 homeobox 4)
- POU4F3 (POU class 4 homeobox 3)
- PRPS1 (phosphoribosyl pyrophosphate synthetase 1)
- PTPN11 (protein tyrosine phosphatase non-receptor type 11)
- PTPRQ (protein tyrosine phosphatase receptor type Q)
- REN (renin)
- RET (ret proto-oncogene)
- RHO (rhodopsin)
- SCN5A (sodium voltage-gated channel alpha subunit 5)
- SIX1 (SIX homeobox 1)
- SLC19A2 (solute carrier family 19 member 2)
- SLC26A2 (solute carrier family 26 member 2)
- SLC26A3 (solute carrier family 26 member 3)
- SLC26A4 (solute carrier family 26 member 4)
- SLC26A5 (solute carrier family 26 member 5)
- SLC52A2 (solute carrier family 52 member 2)
- SLC52A3 (solute carrier family 52 member 3)
- SOX10 (SRY-box transcription factor 10)
- SOX2 (SRY-box transcription factor 2)
- SRC (SRC proto-oncogene, non-receptor tyrosine kinase)
- STRC (stereocilin)
- TBC1D24 (TBC1 domain family member 24)
- TECTA (tectorin alpha)
- TIMM8A (translocase of inner mitochondrial membrane 8A)
- TMC1 (transmembrane channel like 1)
- TMC2 (transmembrane channel like 2)
- TMPRSS3 (transmembrane serine protease 3)
- TNF (tumor necrosis factor)
- TNFRSF11A (TNF receptor superfamily member 11a)
- TNFRSF11B (TNF receptor superfamily member 11b)
- TP53 (tumor protein p53)
- TPO (thyroid peroxidase)
- TRMU (tRNA mitochondrial 2-thiouridylase)
- TWNK (twinkle mtDNA helicase)
- UCN (urocortin)
- USH1C (USH1 protein network component harmonin)
- USH1G (USH1 protein network component sans)
- USH2A (usherin)
- VIP (vasoactive intestinal peptide)
- WFS1 (wolframin ER transmembrane glycoprotein)
